pyrimidine nucleotide biosynthetic process
Aspergillus nidulans FGSC A4, Gene Ontology annotations

The chemical reactions and pathways resulting in the formation of a pyrimidine nucleotide, a compound consisting of nucleoside (a pyrimidine base linked to a deoxyribose or ribose sugar) esterified with a phosphate group at either the 3' or 5'-hydroxyl group of the sugar.

Identifier: GO:0006221
Synonyms: pyrimidine nucleotide anabolism; pyrimidine nucleotide biosynthesis; pyrimidine nucleotide formation; pyrimidine nucleotide synthesis
Parent terms: is a pyrimidine nucleotide metabolic process; is a nucleotide biosynthetic process; is a pyrimidine-containing compound biosynthetic process
Child terms with annotated genes: pyrimidine ribonucleotide biosynthetic process (10); pyrimidine deoxyribonucleotide biosynthetic process (4); pyrimidine nucleotide salvage (1)
Aspect: biological process
Evidence codes: IBA biological aspect of ancestor; IEA electronic annotation; IMP mutant phenotype

Genes annotated directly (2):
- ANIA_10131 (dihydroorotase): involved in, IBA; IEA | acts upstream of or within, IMP PMID:14732264
- ANIA_05884 (orotate phosphoribosyltransferase pyrF): involved in, IBA; IEA

Genes annotated directly: involved in, IEA (4):
- ANIA_05999 (carbamoyl-phosphate synthase (glutamine-hydrolyzing) CPA2)
- ANIA_00490 (putative CTP synthase)
- cpa-1
- ura6 (uridylate kinase ura6)

Further genes annotated to more specific terms (10):
ANIA_07502, ANIA_00271, ANIA_00919, pyrG, pyrABCN, ANIA_11124, ANIA_07028, swoH, ANIA_08213, ANIA_05909
